Phenotype: Primary microcephaly
Organism: Homo sapiens
Source: Human Phenotype Ontology gene annotations
Head circumference below 2 standard deviations below the mean for age and gender at birth.
Identifier: HP:0011451
Synonyms: Congenital decreased head circumference; Congenital microcephaly; Congenital small skull; Decreased head circumference present at birth; Microcephaly present at birth; Small cranium present at birth
Parent terms: is a Microcephaly

Genes with this phenotype in their diseases (101):
- AFF3 (ALF transcription elongation factor 3): KINSSHIP syndrome (OMIM:619297, 9/18)
- AFG2A (AAA ATPase AFG2A): Microcephaly-intellectual disability-sensorineural hearing loss-epilepsy-abnormal muscle tone syndrome (ORPHA:457351, occasional)
- ANKLE2 (ankyrin repeat and LEM domain containing 2): microcephaly 16, primary, autosomal recessive (OMIM:616681, 2/2)
- ARHGEF2 (Rho/Rac guanine nucleotide exchange factor 2): neurodevelopmental disorder with midbrain and hindbrain malformations (OMIM:617523, 2/2)
- ASNS (asparagine synthetase (glutamine-hydrolyzing)): congenital microcephaly - severe encephalopathy - progressive cerebral atrophy syndrome (OMIM:615574, 3/3)
- ATXN7L3 (ataxin 7 like 3): Harel-Tora neurodevelopmental syndrome (OMIM:621377, 1/1)
- BUB1 (BUB1 mitotic checkpoint serine/threonine kinase): microcephaly 30, primary, autosomal recessive (OMIM:620183, 2/2)
- CDK4 (cyclin dependent kinase 4): primary autosomal recessive microcephaly 31 (OMIM:621507, 1/4)
- CDK5RAP2 (CDK5 regulatory subunit associated protein 2): microcephaly 3, primary, autosomal recessive (OMIM:604804, 2/2)
- CDK6 (cyclin dependent kinase 6): microcephaly 12, primary, autosomal recessive (OMIM:616080, 10/10)
- CENPE (centromere protein E): microcephaly 13, primary, autosomal recessive (OMIM:616051, 1/1)
- CEP135 (centrosomal protein 135): microcephaly 8, primary, autosomal recessive (OMIM:614673, 2/2)
- CEP295 (centrosomal protein 295): Seckel syndrome 11 (OMIM:620767, 4/4)
- CEP63 (centrosomal protein 63): Seckel syndrome 6 (OMIM:614728, 3/3)
- CIT (citron rho-interacting serine/threonine kinase): microcephaly 17, primary, autosomal recessive (OMIM:617090, 7/7)
- CLPB (ClpB family mitochondrial disaggregase): 3-methylglutaconic aciduria-neonatal cataract-neurologic involvement-congenital neutropenia syndrome (ORPHA:445038, very frequent)
- COASY (Coenzyme A synthase): pontocerebellar hypoplasia, type 12 (OMIM:618266, 4/4)
- COG7 (component of oligomeric golgi complex 7): COG7-congenital disorder of glycosylation (OMIM:608779, 2/3); COG7-CDG (ORPHA:79333, frequent)
- CRNKL1 (crooked neck pre-mRNA splicing factor 1): progressive microcephaly with simplified gyral pattern and cerebellar hypoplasia (OMIM:621436, 10/10)
- CTNNB1 (catenin beta 1): severe intellectual disability-progressive spastic diplegia syndrome (OMIM:615075, 4/4); Intellectual disability-eye abnormalities-microcephaly-peripheral spasticity syndrome (ORPHA:404473, frequent)
- DNM1L (dynamin 1L): encephalopathy, lethal, due to defective mitochondrial peroxisomal fission 1 (OMIM:614388, 1/2)
- DTYMK (deoxythymidylate kinase): neurodegeneration, childhood-onset, with progressive microcephaly (OMIM:619847, 2/2)
- DYRK1A (dual specificity tyrosine phosphorylation regulated kinase 1A): DYRK1A-related intellectual disability syndrome (OMIM:614104, 1/2)
- EEFSEC (eukaryotic elongation factor, selenocysteine-tRNA specific): neurodevelopmental disorder with progressive spasticity and brain abnormalities (OMIM:621102, 3/3)
- EIF5A (eukaryotic translation initiation factor 5A): Faundes-Banka syndrome (OMIM:619376, 3/5)
- ELFN1 (extracellular leucine rich repeat and fibronectin type III domain containing 1): Dursun-Ozgul neurodevelopmental syndrome (OMIM:621344, 2/2)
- EOMES (eomesodermin): Microcephaly-polymicrogyria-corpus callosum agenesis syndrome (ORPHA:171703, frequent)
- FBXO22 (F-box protein 22): Tayoun-Maawali syndrome (OMIM:621184, 3/4)
- FIG4 (FIG4 phosphoinositide 5-phosphatase): Yunis-Varon syndrome (ORPHA:3472, frequent)
- FRMD4A (FERM domain containing 4A): severe intellectual disability-corpus callosum agenesis-facial dysmorphism-cerebellar ataxia syndrome (OMIM:616819); Severe intellectual disability-corpus callosum agenesis-facial dysmorphism-cerebellar ataxia syndrome (ORPHA:466688, frequent)
- FZR1 (fizzy and cell division cycle 20 related 1): developmental and epileptic encephalopathy 109 (OMIM:620145, 1/1)
- GINS3 (GINS complex subunit 3): Meier-Gorlin syndrome 9 (OMIM:621512, 1/1)
- GON4L (gon-4 like): Li-Takada-Miyake syndrome (OMIM:621212, 1/3)
- GRIN2A (glutamate ionotropic receptor NMDA type subunit 2A): Early-onset epileptic encephalopathy and intellectual disability due to GRIN2A mutation (ORPHA:289266, occasional); epilepsy, focal, with speech disorder and with or without impaired intellectual development (OMIM:245570, 1/3)
- GTF3C3 (general transcription factor IIIC subunit 3): neurodevelopmental disorder with dysmorphic facies, brain anomalies, and seizures (OMIM:621201, 2/4)
- GTPBP1 (GTP binding protein 1): neurodevelopmental disorder with characteristic facial and ectodermal features and tetraparesis 1 (OMIM:620888, 3/3)
- GTPBP2 (GTP binding protein 2): Jaberi-Elahi syndrome (OMIM:617988, 17/17)
- HIVEP2 (HIVEP zinc finger 2): intellectual developmental disorder, autosomal dominant 43 (OMIM:616977, 1/3)
- IARS1 (isoleucyl-tRNA synthetase 1): growth retardation, intellectual developmental disorder, hypotonia, and hepatopathy (OMIM:617093, 1/1)
- IER3IP1 (immediate early response 3 interacting protein 1): microcephaly, epilepsy, and diabetes syndrome 1 (OMIM:614231, 2/2)
- IFIH1 (interferon induced with helicase C domain 1): Aicardi-Goutieres syndrome 7 (OMIM:615846, 1/5)
- INPP4A (inositol polyphosphate-4-phosphatase type I A): neurodevelopmental disorder with growth impairment, quadriparesis, and poor or absent speech (OMIM:621354, 3/14)
- ITGAV (integrin subunit alpha V): immune dysregulation, neurodevelopmental defects, and colitis (OMIM:621375, 1/2)
- KAT6A (lysine acetyltransferase 6A): autosomal dominant intellectual disability-craniofacial anomalies-cardiac defects syndrome (OMIM:616268, 4/4)
- KATNB1 (katanin regulatory subunit B1): Lissencephaly syndrome, Norman-Roberts type (ORPHA:89844, very frequent)
- KICS2 (KICSTOR subunit 2): autosomal recessive intellectual developmental disorder 83 (OMIM:621100, 1/2)
- KNL1 (kinetochore scaffold 1): microcephaly 4, primary, autosomal recessive (OMIM:604321, 4/4)
- LAGE3 (L antigen family member 3): Galloway-Mowat syndrome 2, X-linked (OMIM:301006, 3/3)
- LGI1 (leucine rich glioma inactivated 1): developmental and epileptic encephalopathy 121 (OMIM:621475, 1/1)
- LMNB2 (lamin B2): microcephaly 27, primary, autosomal dominant (OMIM:619180, 6/6)
- MAU2 (MAU2 sister chromatid cohesion factor): Cornelia de Lange syndrome 7 (OMIM:621570, 6/11)
- MCPH1 (microcephalin 1): microcephaly 1, primary, autosomal recessive (OMIM:251200, 7/7)
- MECP2 (methyl-CpG binding protein 2): Rett syndrome (ORPHA:778, very rare)
- MED16 (mediator complex subunit 16): Guillouet-Gordon syndrome (OMIM:621220, 2/20)
- NBN (nibrin): Nijmegen breakage syndrome (OMIM:251260, 2/2)
- NCAPD2 (non-SMC condensin I complex subunit D2): microcephaly 21, primary, autosomal recessive (OMIM:617983, 1/1)
- NDE1 (nudE neurodevelopment protein 1): Hydranencephaly (ORPHA:2177, occasional); Lissencephaly syndrome, Norman-Roberts type (ORPHA:89844, very frequent); lissencephaly 4 (OMIM:614019, 10/10)
- NOTCH3 (notch receptor 3): autosomal recessive cerebral arteriopathy with subcortical infarcts and leukoencephalopathy 1 (OMIM:621295, 1/1)
- NSF (N-ethylmaleimide sensitive factor, vesicle fusing ATPase): developmental and epileptic encephalopathy 96 (OMIM:619340, 1/2)
- NUP188 (nucleoporin 188): sandestig-stefanova syndrome (OMIM:618804, 2/2)
- NUP37 (nucleoporin 37): microcephaly 24, primary, autosomal recessive (OMIM:618179, 3/3)
- PCDH12 (protocadherin 12): diencephalic-mesencephalic junction dysplasia syndrome 1 (OMIM:251280, 6/6)
- PDCD6IP (programmed cell death 6 interacting protein): microcephaly 29, primary, autosomal recessive (OMIM:620047, 2/2)
- PHGDH (phosphoglycerate dehydrogenase): 3-phosphoglycerate dehydrogenase deficiency, infantile/juvenile form (ORPHA:79351, frequent); Neu-Laxova syndrome 1 (OMIM:256520, 3/3); PHGDH deficiency (OMIM:601815)
- PORCN (porcupine O-acyltransferase): Focal dermal hypoplasia (ORPHA:2092, very frequent)
- PPFIBP1 (PPFIB scaffold protein 1): neurodevelopmental disorder with seizures, microcephaly, and brain abnormalities (OMIM:620024, 3/3)
- PPP1R15B (protein phosphatase 1 regulatory subunit 15B): Primary microcephaly-mild intellectual disability-young-onset diabetes syndrome (ORPHA:391408, very frequent)
- PSAT1 (phosphoserine aminotransferase 1): Phosphoserine aminotransferase deficiency, infantile/juvenile form (ORPHA:284417, very frequent)
- RBBP8 (RB binding protein 8, endonuclease): Seckel syndrome 2 (OMIM:606744, 1/1); Jawad syndrome (OMIM:251255, 7/7)
- RELN (reelin): Lissencephaly syndrome, Norman-Roberts type (ORPHA:89844, very frequent)
- RNF2 (ring finger protein 2): Luo-Schoch-Yamamoto syndrome (OMIM:619460, 1/2)
- RNU4-2 (RNA, U4 small nuclear 2): neurodevelopmental disorder with hypotonia, brain anomalies, distinctive facies, and absent language (OMIM:620851, 20/39)
- SASS6 (SAS-6 centriolar assembly protein): microcephaly 14, primary, autosomal recessive (OMIM:616402, 4/4)
- SLC1A4 (solute carrier family 1 member 4): Spastic tetraplegia-thin corpus callosum-progressive postnatal microcephaly syndrome (ORPHA:447997, frequent)
- SLC25A12 (solute carrier family 25 member 12): developmental and epileptic encephalopathy, 39 (OMIM:612949, 1/2)
- SLC25A19 (solute carrier family 25 member 19): Amish lethal microcephaly (OMIM:607196, 11/11)
- SMC3 (structural maintenance of chromosomes 3): Cornelia de Lange syndrome 3 (OMIM:610759, 5/16)
- SNAPIN (SNAP associated protein): neurodevelopmental disorder with structural brain abnormalities and craniofacial abnormalities (OMIM:621393, 3/5)
- SPOP (speckle type BTB/POZ protein): neurodevelopmental disorder with microcephaly and dysmorphic facies (OMIM:618828, 2/2)
- STIL (STIL centriolar assembly protein): microcephaly 7, primary, autosomal recessive (OMIM:612703, 11/11)
- TBCD (tubulin folding cofactor D): Early-onset progressive diffuse brain atrophy-microcephaly-muscle weakness-optic atrophy syndrome (ORPHA:496641, occasional)
- TBL1XR1 (TBL1X/Y related 1): Pierpont syndrome (ORPHA:487825, frequent)
- TELO2 (telomere maintenance 2): TELO2-related intellectual disability-neurodevelopmental disorder (ORPHA:488642, very frequent)
- TOP2B (DNA topoisomerase II beta): B-cell immunodeficiency, distal limb anomalies, and urogenital malformations (OMIM:609296, 1/1)
- TP53RK (TP53 regulating kinase): Galloway-Mowat syndrome 4 (OMIM:617730, 4/4)
- TPRKB (TP53RK binding protein): Galloway-Mowat syndrome 5 (OMIM:617731, 2/2)
- TRAPPC12 (trafficking protein particle complex subunit 12): Early-onset progressive encephalopathy-hearing loss-pons hypoplasia-brain atrophy syndrome (ORPHA:500144, frequent)
- TRAPPC14 (trafficking protein particle complex subunit 14): primary autosomal recessive microcephaly 25 (OMIM:618351, 3/3)
- TRIO (trio Rho guanine nucleotide exchange factor): Micrognathia-recurrent infections-behavioral abnormalities-mild intellectual disability syndrome (ORPHA:476126, frequent)
- TRMT10A (tRNA methyltransferase 10A): Primary microcephaly-mild intellectual disability-young-onset diabetes syndrome (ORPHA:391408, very frequent); microcephaly, short stature, and impaired glucose metabolism 1 (OMIM:616033, 3/3)
- TSEN54 (tRNA splicing endonuclease subunit 54): Pontocerebellar hypoplasia type 4 (ORPHA:166063, frequent)
- TUBB (tubulin beta class I): complex cortical dysplasia with other brain malformations 6 (OMIM:615771, 3/3)
- TUBB3 (tubulin beta 3 class III): Cortical dysgenesis with pontocerebellar hypoplasia due to TUBB3 mutation (ORPHA:300570, occasional)
- TXN2 (thioredoxin 2): Combined oxidative phosphorylation defect type 29 (ORPHA:478029, very frequent)
- VAC14 (VAC14 component of PIKFYVE complex): Yunis-Varon syndrome (ORPHA:3472, frequent)
- VPS4A (vacuolar protein sorting 4 homolog A): cerebellar hypoplasia-intellectual disability-congenital microcephaly-dystonia-anemia-growth retardation syndrome (OMIM:619273, 3/6)
- WDR83OS (WD repeat domain 83 opposite strand): neurodevelopmental disorder with variable familial hypercholanemia (OMIM:621016, 1/4)
- WSB2 (WD repeat and SOCS box containing 2): Luo-Agrawal neurodevelopmental syndrome (OMIM:621552, 2/2)
- YRDC (yrdC N6-threonylcarbamoyltransferase domain containing): Galloway-Mowat syndrome 10 (OMIM:619609, 1/3)
- ZEB2 (zinc finger E-box binding homeobox 2): Mowat-Wilson syndrome due to a ZEB2 point mutation (ORPHA:261552, occasional); Mowat-Wilson syndrome due to monosomy 2q22 (ORPHA:261537, occasional)
- ZNF335 (zinc finger protein 335): microcephalic primordial dwarfism due to ZNF335 deficiency (OMIM:615095, 9/9)

Genes in whose patients this phenotype was looked for and not seen (9):
- AK2 (adenylate kinase 2): reticular dysgenesis (OMIM:267500, 0/5)
- UNC13A (unc-13 homolog A): intellectual developmental disorder with seizures and dysmorphic facies (OMIM:621457, 0/1); neurodevelopmental disorder with hypotonia, epilepsy, and absent speech (OMIM:621455, 0/3)
- MDGA2 (MAM domain containing glycosylphosphatidylinositol anchor 2): developmental and epileptic encephalopathy 122 (OMIM:621608, 0/4)
- BORCS8 (BLOC-1 related complex subunit 8): neurodegeneration, infantile-onset, with optic atrophy and brain abnormalities (OMIM:620987, 0/3)
- KDM2B (lysine demethylase 2B): neurodevelopmental disorder with congenital cardiac defects and variable renal and ocular abnormalities (OMIM:621474, 0/1)
- RNU5B-1 (RNA, U5B small nuclear 1): neurodevelopmental disorder with seizures and joint laxity (OMIM:621302, 0/10)
- ZRSR2 (zinc finger CCCH-type, RNA binding motif and serine/arginine rich 2): orofaciodigital syndrome 21 (OMIM:301132, 0/6)
- SRSF1 (serine and arginine rich splicing factor 1): neurodevelopmental disorder with dysmorphic facies and behavioral abnormalities (OMIM:620489, 0/17)
- DST (dystonin): congenital myopathy 29 (OMIM:621510, 0/11)
